Gene set: HP_HYPOPLASIA_OF_THE_OLFACTORY_BULB
Species: Homo sapiens
Database: MSigDB 2026.2.Hs, Human Phenotype Ontology
Description: Hypoplasia of the olfactory bulb. Underdevelopment of the olfactory bulb. [https://orcid.org/0000-0002-5316-1399]
Exact source: HP:0040326

Members (8):
FOXP2 GSX2 POU3F3 SEMA3A SMCHD1 TUBB3 WSB2 ZSWIM6
